congenital primary lymphedema of Gordon
Homo sapiens, GenCC gene-disease validity submissions

Identifier: MONDO:0035500

Genes (1):
- VEGFC (vascular endothelial growth factor C): supportive (autosomal dominant, Orphanet) PMID:30071673
